Gene set: hsa-miR-4492
Species: Homo sapiens
Database: Harmonizome dataset TargetScan Predicted Conserved microRNA Targets
Link: http://www.targetscan.org/cgi-bin/targetscan/vert_70/targetscan.cgi?mirg=hsa-miR-4492
Set type: microRNA
Association: target gene-microRNA associations predicted using conserved miRNA seed sequences
Measurement: association by computational motif search

Genes (448):
FANCA, ZC3H10, MID2, PKP2, SON, CDC42SE1, NAA60, PIK3R5, KCNE3, PRLHR, TBL1XR1, KIAA0930, LZTS2, ADAMTSL3, ZNF513, CUEDC1, WFDC2, TOB2, WARS1, GIPC3, CD83, ITK, MTCH1, ENTPD2, CLCNKA,
NCSTN, TAGLN, CLCNKB, SYS1, PPM1H, COTL1, SMYD1, ADGRF3, TOX2, WDR48, OSER1, SPTB, TNS4, ERI3, SLC25A19, ZNF219, MAPK8IP3, VTN, SRSF7, TTLL6, NPEPL1, ANAPC15, AHCYL1, AQP2, NFIX,
ALKBH7, IRF2BP1, TYRO3, SLC37A2, ITGA5, ACP2, SLC38A5, PLD2, CELSR3, LAD1, NME4, TNK1, PPP1R16B, ELK1, TMEM54, PPY, CPNE2, PNPLA5, TMPRSS5, RAB6B, PMF1, DENND2B, SLC12A4, NCOA7, PEDS1,
SLC35A4, LIFR, NALF2, PRCD, CADM3, MAML1, UNC5A, HOXC6, DND1, MPZ, CFAP263, GTPBP1, MMP14, STC2, PFKFB4, PPM1M, NPLOC4, HOXD1, SFRP5, PAX5, TYSND1, RALGDS, ACVRL1, GRINA, TRABD,
MYLK2, KCNQ1, HES2, SPOP, GNAI2, LHX3, TTC7A, SCRT1, C2orf72, NECTIN2, MS4A15, PRR3, INPP5B, BAZ1B, PTCD1, ATG9A, ATP5MF-PTCD1, RASGRF1, TXLNG, RPP14, CACNG8, VGF, SGSM2, STRBP, PAQR4,
CDK16, CLCN5, IQSEC2, LPGAT1, PHLDB1, PRELID1, ST3GAL1, LRP3, PARM1, CPD, MAP3K9, CNN1, STK16, KLHDC7B, CAMK2G, DHX8, PCNT, CACNG2, SLAIN2, TUSC2, ITCH, SPIN3, BPTF, OAS3, ARB2A,
FOXP2, TUBG2, SUFU, REX1BD, FBXO31, IL2RB, CPLX2, PLXNA4, ABCG4, CNOT1, CUX2, IPO5, TSPAN33, SYT7, ARHGEF39, RBCK1, PACS1, UBE2Q1, MOCS1, CD300LF, MYO1C, OSBP2, MED29, ZDHHC22, DEF8,
ART5, TBC1D25, NANOS2, CNP, DISP3, PPP2R5E, MDGA1, SCAMP5, KCNN4, MAZ, TFCP2L1, SYNGAP1, LARP1, AP5S1, SMPD3, COL23A1, MRPS27, CTDP1, ZNF575, CLIP3, SELENOW, USF2, SH3PXD2A, KIF3C, CX3CL1,
TRARG1, SHANK1, SASH1, PHKG2, LYPD3, MYBL2, DIAPH1, FBXO2, ESRRA, SLC2A1, ZER1, NTN1, PLEKHO2, PLCD3, FOXJ2, RUNDC3A, MORF4L2, FBXO41, CRTC2, APBB1, ARHGAP42, RREB1, ADGRL1, ABHD14B, NMT2,
ACVR1B, WDTC1, CSF1, GIT1, C2CD2, ZMIZ2, SHF, ALDH4A1, CPEB3, ARHGAP36, EIF4G1, RNF8, NUDT8, CALM3, AGO1, RAP1GAP2, NECTIN1, VAMP5, ARHGAP39, SLC35F6, RAB4B, AK1, TLCD3B, THRA, EEF2K,
RUNX1T1, VPS37D, PPP1R18, NKIRAS2, FAM219B, CNTNAP1, ERC1, GRM2, ATG4B, ADAMTS14, ZSWIM5, RCE1, CCL22, ZNF618, KDM6B, RAB11FIP5, RAD9A, CHAD, CDK6, SLC38A12, C1orf116, TMEM150A, AGAP2, SUPT6H, SRF,
ATG2A, USH1G, FBXL16, GNAT1, KDM4A, MRAS, MLLT6, LRATD1, GHRHR, MMAB, IP6K1, SFXN2, LIMD2, STK32B, N4BP3, RAB8A, SLC38A7, PELI3, STC1, MUS81, TANC2, LMX1B, AHCY, NAV2, LDLRAD2,
ABR, SENP7, IGF2BP1, PLEKHA8, PCDHA1, PCDHA6, PCDHA2, PCDHA3, PCDHA5, PCDHA10, PCDHA8, PCDHA9, PCDHA11, PCDHA12, PCDHA13, PCDHA7, NCOR1, PCDHA4, NR2F1, PCDHAC1, PCDHAC2, ESRRG, SRRM3, CHD5, CACNB3,
CNIH2, MCTP2, CAMKV, VWA3A, PBX2, CELF3, KLLN, GLI3, SOX12, ATF7, BAG1, PDE1B, LRCH4, BRD3, CMIP, ILDR2, CRTC1, STK35, VIPR1, TXLNA, MARCHF1, BORCS6, FOXO4, UBFD1, STX17,
NPTX1, PTPRD, SHB, STK40, UBOX5, FRMPD4, LOXL1, FYRD1, KLC2, RNF44, DBNDD1, IVD, KCNJ11, FGFR1, LZTS3, CD4, GAB2, HMG20A, RARA, ZNRF1, SZRD1, PRRC2B, DHDDS, HCN4, ELAVL3,
KATNIP, LMTK2, SP7, CBX7, IGFBP5, NPTXR, JDP2, LMOD1, BSN, APOOL, SLC48A1, PDK3, VDR, SDC3, NCAM1, SENP1, ENOSF1, ANKRD13B, SBK1, DIRAS1, STXBP4, EPHB3, SP4, EPHA8, PLXNA1,
KMT2D, ZNF592, MR1, SDK2, SLC12A5, GATAD2A, STXBP1, PDE4D, ZNF609, DCX, AAK1, FAM124A, STAMBP, ZNF740, SETBP1, AMER1, MYO1D, APLN, TET3, PTPRT, AGPAT3, FLT1, FAF2, PLEKHM3, CBX5,
SHISA7, STUM, RND2, KLHL18, SH2D5, SARM1, GABRA4, KIF1B, NIBAN1, PHF24, RAB43, NFAM1, GFRA1, ARRB1, TNNI1, HIF1AN, CYB561D1, ANKRD52, KPNA6, ARHGAP26, SLC6A6, ISY1-RAB43, HEMK1
